Organism: Homo sapiens
Source: miEAA, miRWalk GO mature

microRNAs (18):
- hsa-miR-335-5p
- hsa-miR-132-3p
- hsa-miR-124-3p
- hsa-miR-96-5p
- hsa-miR-30a-5p
- hsa-miR-21-5p
- hsa-miR-103a-3p
- hsa-miR-128-3p
- hsa-miR-186-5p
- hsa-miR-15a-5p
- hsa-miR-92a-3p
- hsa-miR-155-5p
- hsa-miR-16-5p
- hsa-miR-192-5p
- hsa-miR-181a-5p
- hsa-miR-1301-3p
- hsa-miR-7-5p
- hsa-miR-215-5p

microRNA set: GO0048843 negative regulation of axon extension involved in axon guidance
